# SOX14 (SRY-box transcription factor 14)

Organism: Homo sapiens
Source: ChEA3 tissue library, colon
Content: genes co-expressed with the factor in samples of this tissue

Co-expressed genes (300):
WIF1, LHX1, DSG1, SLAIN1, RP11-627D16.2, NXF2, NXF2B, CALML3, DLX5, SCGB1D2, KRT6A, OBP2B, NKD1, SP9, KREMEN1, LHFPL1, GABRA3, CPSF4L, TENT5D, HES6, INHBB, CPLX2, RAP2A, H2BC14, POU3F2,
AC119403.1, AC023347.2, AC012512.1, PRDM13, HOXC12, CA8, ELAVL2, CTC-235G5.2, OBP2A, HOXC11, TOP2A, MYT1, AC073415.2, RP11-432M8.21, DLGAP1, H3C11, RP1-149A16.16, SOX2, FGF20, SNAP25, DLX1, TENM2, SV2A, KRT37, RP11-432M8.19,
H1-9P, SCML2, GSX1, RASL11B, KRTAP19-5, GNG4, CHRNB2, KCNH8, RP11-810K23.10, ASPSCR1, AC003958.1, KRT41P, RP11-315O8.1, NME1P1, RP11-810K23.7, MTCO2P16, KCNH7, MYCN, FZD1, NUF2, BARHL2, H2AC16, NF1P7, RP11-17M15.4, SYT9,
DLL3, ANP32E, ENSA, PCDHA3, UQCRHP4, RP11-536C10.20, H4C14, RP1-81D8.4, LIMS1, PPM1E, RP11-1021O19.2, NUDT11, CYCSP6, COL26A1, RP11-810K23.9, STK26, EPHA8, MED15P1, RP11-294C11.3, ALK, GAPDHP22, NXPH1, FOXI1, LRATD2, TMEM183AP1,
LRRC63, SYT4, PRMT6, ATP6V0A4, TFAP2B, AMER1, FGF19, H3C12, SERF1AP1, CILK1, TNFRSF19, ACP4, STXBP1, NF1P4, HNRNPA1, LIX1, AL022345.7, COX7A2P1, FREM2, CCT5, IRX5, UCK2, CTAG2, KRTAP19-3, MSH6,
DNAH9, RP11-501C14.7, HTR2C, TUB, RARB, HMGN1P16, AQP4, KNOP1P3, GTF2IP6, POU3F3, CEP72, RIMS4, LOC102724560, MTATP6P16, DSPP, LRRN3, SMR3B, SLC25A24P2, RP5-1059H15.1, SRPK2, H4C10P, ASPNAT, C1GALT1C1L, RUMY4, SP5,
RBM8A, HORMAD1, BEX5, LA16C-60G3.8, ADAMTS18, FOXG1, FZD10, RP11-381E24.4, AC074290.1, CNTN1, PODXL2, GPC4, MORF4L2, MANSC4, HJURP, SPANXC, AMOT, GLP1R, ALX1, MAGEA6, H4C13, MEX3A, GPR155, RADX, ILDR2,
OR2H2, VWA2, TRIP13, CBY2, DPY19L2P5, NONO, GMCL1P2, PCDHB3, DHFR, PHF6, TMX4, OXGR1, XRCC5, OR2H5P, RPL7AP28, RP11-293G6__B.8, TMPRSS5, DRD2, ELOVL2, DACT1, ZIC1, H1-5, COPS8, CST9LP2, RAB39A,
MAGEA13P, FAM222A, MZT1, IBSP, MORC1, HOXC13, FXYD6P2, H2AC14, H2BC10, SPAG5, H3C13, TRAM1L1, SMC2, SKP2, TARS1, NUP155, CHML, SCG2, ID4, RPL13AP, SEPHS1, ADCY1, TYRP1, VN1R108P, HSDL1,
TARS2, RP11-51L5.3, LIN7A, H2AC15, ROBO1, MATR3, HDC, RPRD1A, KRT75, SNX18P2, NKD2, TET1, PERP, FAM81A, C1orf105, H2BC21, MASTL, IGFL1, SNRPGP1, SET, RP11-258C19.4, CTD-2104P17.1, STK38L, VGLL4, RP11-703I16.2,
SH3BP4, RPRM, ZBTB12, CSRP2, IGF2BP1, VAX1, CNTNAP5, DNMT3B, GRM8, CTD-2008P7.5, TPX2, SPDL1, DACH1, MAP7D2, H1-3, CSRNP3, CTA-444M12.3, NKX2-1, MAGEA12, KLHL13, RBM11, RPL23AP76, DSC3, POGK, PCSK1,
IFIT1P1, IGLVIVOR22-1, RPL6P5, RRAGD, FNDC3CP, RBM20, BNIP3P17, TSN, DMRTA2, TUBB8P4, SUV39H1, DHFRP1, NEMP1, SOX5, H2BC26, RP11-536C10.9, PRKD3, AC017079.3, CDK1, GINS1, RP11-536C10.5, SORCS3, ATP11C, PHF8, CCT3
